Organism: Mus musculus
Source: CellMarker 2.0
Tissue: Bone marrow
Condition: normal

Marker genes (7):
- Ly6a (lymphocyte antigen 6 family member A): reported as Sca-1; single-cell sequencing (PMID 27365425)
- Flt3 (FMS-like tyrosine kinase 3): reported as Flk2; single-cell sequencing (PMID 27365425)
- Cd48 (CD48 antigen): single-cell sequencing (PMID 27365425)
- Slamf1 (signaling lymphocytic activation molecule family member 1): reported as CD150; single-cell sequencing (PMID 27365425)
- Cd34 (CD34 antigen): single-cell sequencing (PMID 27365425)
- Fcrla (Fc receptor-like A): experiment (PMID 32859930)
- Kit (Kit proto-oncogene receptor tyrosine kinase): single-cell sequencing (PMID 27365425)

Cell type: Progenitor cell, Bone marrow
Papers: A single-cell resolution map of mouse hematopoietic stem and progenitor cell differentiation. Blood 2016 (PMID 27365425) | A clustering-independent method for finding differentially expressed genes in single-cell transcriptome data. Nature communications 2020 (PMID 32859930)
